Organism: Homo sapiens
Source: Harmonizome dataset ENCODE Transcription Factor Binding Site Profiles (part 1 of 3)
Set type: transcription factor binding site profile
Association: gene-transcription factor binding site profile associations by binding of transcription factor near transcription start site of gene in cell line
Measurement: transcription factor DNA-binding by ChIP-seq

Genes (6919):
A2ML1, AAA1, AAAS, AADAT, AAK1, AAMDC, AAMP, AANAT, AARS2, AARSD1, AASDHPPT, ABCA1, ABCA15P, ABCA17P, ABCA2, ABCA3, ABCB10, ABCB6, ABCB8, ABCC10, ABCC11, ABCC3, ABCC4, ABCC5, ABCD1,
ABCD2, ABCD4, ABCE1, ABHD1, ABHD12, ABHD13, ABHD14A, ABHD14A-ACY1, ABHD14B, ABHD15, ABHD17A, ABHD17C, ABHD18, ABHD3, ABHD4, ABHD5, ABHD6, ABHD8, ABI1, ABITRAM, ABLIM3, ABO, ABR, ABT1, ABTB2,
ABTB3, ACAD10, ACAD11, ACADVL, ACAP3, ACBD3, ACBD4, ACBD5, ACBD6, ACCS, ACE, ACER2, ACER3, ACHE, ACIN1, ACKR1, ACKR3, ACO1, ACOT1, ACOT11, ACOT12, ACOT13, ACOT2, ACOT4, ACOT7,
ACOX1, ACP2, ACSF2, ACSL1, ACSL3, ACSL5, ACSM1, ACSS2, ACTB, ACTG1, ACTL10, ACTL6A, ACTL7B, ACTL8, ACTL9, ACTN1, ACTR1A, ACTR1B, ACTR3C, ACTRT3, ACVR1, ACVR1C, ACY1, ACYP1, ACYP2,
ADAM11, ADAM12, ADAM15, ADAM17, ADAM22, ADAM23, ADAM8, ADAMTS1, ADAMTS10, ADAMTS16, ADAMTS17, ADAMTS18, ADAMTS19, ADAMTS2, ADAMTS4, ADAMTS5, ADAMTS7, ADAMTS8, ADAMTS9, ADAMTS9-AS2, ADAMTSL2, ADAMTSL4, ADAMTSL5, ADAP1, ADAP2,
ADCK1, ADCK5, ADCY1, ADCY4, ADD2, ADGRA1, ADGRB2, ADGRB3, ADGRG2, ADGRG3, ADGRG6, ADIPOR1, ADIRF, ADISSP, ADM, ADNP, ADORA1, ADORA2A-AS1, ADORA2B, ADPGK, ADPRM, ADPRS, ADRA1B, ADRA1D, ADRA2A,
ADRA2B, ADRA2C, ADRB3, ADRM1, ADSL, ADSS1, ADSS2, AFAP1L2, AFDN, AFDN-DT, AFF1, AFG3L1P, AFG3L2, AFMID, AFP, AFTPH, AGAP1, AGAP2, AGAP3, AGBL1, AGBL2, AGBL3, AGBL5, AGER, AGFG1,
AGMAT, AGO1, AGO2, AGPAT3, AGPAT5, AGRN, AGT, AHCY, AHCYL1, AHDC1, AHNAK, AHSA1, AHSA2P, AHSG, AIDA, AIF1L, AIG1, AIMP2, AIPL1, AIRIM, AJAP1, AJM1, AJUBA, AK3, AK9,
AKAP1, AKAP12, AKAP17A, AKAP5, AKAP8, AKAP8L, AKIRIN2, AKR1B1, AKR1B15, AKR1C2, AKT1, ALAD, ALCAM, ALDH16A1, ALDH1A2, ALDH1B1, ALDH2, ALDH3A2, ALDH3B1, ALDH5A1, ALDH7A1, ALDH9A1, ALDOC, ALG10, ALG10B,
ALG11, ALG13, ALG1L1P, ALG3, ALG5, ALG6, ALG9, ALK, ALKAL2, ALKBH1, ALKBH2, ALKBH4, ALKBH5, ALKBH8, ALOX12P2, ALOXE3, ALPL, ALS2CL, ALYREF, AMBP, AMDHD1, AMER1, AMER3, AMFR, AMIGO2,
AMIGO3, AMMECR1L, AMPD3, AMZ1, ANAPC10, ANAPC11, ANAPC2, ANAPC7, ANGEL1, ANGPTL4, ANGPTL5, ANK3, ANKAR, ANKH, ANKLE1, ANKLE2, ANKMY1, ANKRD10, ANKRD11, ANKRD13B, ANKRD13D, ANKRD16, ANKRD17, ANKRD18A, ANKRD18B,
ANKRD18DP, ANKRD19P, ANKRD2, ANKRD20A1, ANKRD20A11P, ANKRD20A2P, ANKRD20A3P, ANKRD20A4P, ANKRD20A5P, ANKRD20A8P, ANKRD31, ANKRD36, ANKRD36B, ANKRD39, ANKRD40, ANKRD44, ANKRD46, ANKRD50, ANKRD52, ANKRD53, ANKRD6, ANKRD63, ANKRD65, ANKS6, ANO1,
ANO3, ANO5, ANO6, ANO8, ANO9, ANP32B, ANTKMT, ANTXR1, ANXA2P2, ANXA2R, ANXA4, ANXA5, ANXA7, ANXA9, AOC2, AOX1, AP1AR, AP1B1, AP1B1P1, AP1G2, AP1S2, AP1S3, AP2A2, AP3B1, AP3M2,
AP3S1, AP4B1, AP4E1, AP5S1, APAF1, APBA1, APBA2, APBA3, APBB2, API5, APLN, APLP2, APMAP, APOA1, APOA5, APOB, APOBEC1, APOBEC3B, APOBEC3C, APOBEC3F, APOC3, APOE, APOL2, APOL4, APOL5,
APOM, APOO, APP, APPL2, APRT, AQP11, AQP3, AQP6, AQP7, AQP7P1, AQR, ARAF, ARAP1, ARAP2, ARC, ARF4, ARF5, ARF6, ARFGAP2, ARFIP1, ARFRP1, ARG2, ARHGAP12, ARHGAP19, ARHGAP19-SLIT1,
ARHGAP22, ARHGAP26, ARHGAP27, ARHGAP29, ARHGAP4, ARHGAP40, ARHGAP42, ARHGAP9, ARHGDIA, ARHGEF12, ARHGEF16, ARHGEF17, ARHGEF2, ARHGEF3, ARHGEF39, ARHGEF40, ARID2, ARID3C, ARID5B, ARIH1, ARIH2, ARIH2OS, ARK2N, ARL15, ARL2,
ARL2-SNX15, ARL3, ARL4A, ARL4C, ARL5C, ARL6IP1, ARL6IP6, ARL8B, ARMC10, ARMC12, ARMC2, ARMC5, ARMC6, ARMC7, ARMCX6, ARMH3, ARPC1A, ARPC3, ARPC5, ARPC5L, ARRB1, ARRB2, ARRDC3, ARSA, ARSI,
ART4, ARTN, ARV1, ASAP1-IT1, ASAP2, ASAP3, ASB13, ASB16, ASB6, ASB8, ASB9P1, ASF1A, ASF1B, ASIC1, ASNSD1, ASPHD1, ASRGL1, ASS1, ASTL, ATAD2B, ATAD3B, ATE1, ATF1, ATF4, ATF7IP,
ATG101, ATG12, ATG13, ATG16L1, ATG16L2, ATG2A, ATG4B, ATL1, ATL2, ATM, ATMIN, ATN1, ATOH7, ATOH8, ATOSA, ATOSB, ATOX1, ATP11A, ATP1B1, ATP1B3, ATP2A3, ATP2B2, ATP2B4, ATP2C2, ATP5F1D,
ATP5MC2, ATP5ME, ATP5MJ, ATP5MK, ATP5PD, ATP6V0A1, ATP6V0B, ATP6V0C, ATP6V0CP3, ATP6V0D1, ATP6V0E1, ATP6V0E2, ATP6V1A, ATP6V1D, ATP6V1F, ATP6V1G1, ATP6V1G2, ATP7A, ATP7B, ATP8B2, ATP8B3, ATP9A, ATP9B, ATRNL1, ATXN1,
ATXN3, ATXN7L1, ATXN7L2, ATXN7L3, ATXN7L3B, AURKAIP1, AVIL, AVPI1, AVPR1A, AVPR1B, AXIN1, AZGP1P1, AZI2, AZIN1, B2M, B3GALNT2, B3GALT4, B3GALT6, B3GAT2, B3GAT3, B3GLCT, B3GNT5, B3GNT6, B3GNT7, B4GALNT1,
B4GALNT4, B4GALT3, B4GALT4, B4GALT6, B4GALT7, BACC1, BACE1, BACE2, BAD, BAG1, BAG2, BAG3, BAHD1, BAIAP2, BAIAP2L1, BAK1, BAMBI, BANK1, BANP, BARX2, BASP1, BASP1-AS1, BATF2, BATF3, BAX,
BAZ1A, BAZ2A, BBIP1, BBOX1, BBS10, BBS12, BBS5, BCAM, BCAP29, BCAP31, BCAR1, BCAR3, BCAS4, BCAT1, BCL11A, BCL11B, BCL2, BCL2L1, BCL2L10, BCL2L11, BCL2L12, BCL2L14, BCL2L2, BCL2L2-PABPN1, BCL6B,
BCL7C, BCO2, BCOR, BCR, BCRP2, BCS1L, BDH2, BDP1, BEAN1, BECN1, BEND3, BEND6, BEST4, BEX5, BGN, BHLHA15, BHLHE40, BHMT, BICD1, BICD2, BICDL1, BICDL2, BICDL3P, BICRA, BICRAL,
BIK, BIRC2, BIRC3, BIRC5, BIRC7, BIVM, BLCAP, BLID, BLM, BLOC1S3, BLTP2, BLTP3A, BLVRB, BMF, BMP1, BMP2, BMP2K, BMP4, BMPER, BMS1P4, BNIP1, BNIP2, BNIP3L, BOD1, BOD1L1,
BOLA3, BOLA3-DT, BOLL, BORCS5, BPGM, BPI, BPIFA2, BPIFB1, BPIFB6, BPTF, BRAF, BRAP, BRAT1, BRD3, BRD3OS, BRD4, BRD7, BRD8, BRD9, BRF2, BRI3BP, BRMS1L, BROX, BRPF1, BRPF3,
BRSK2, BRWD1, BRWD1-AS1, BRWD3, BSPRY, BTBD17, BTBD18, BTBD19, BTC, BTF3, BTG1, BTG2, BTN1A1, BTN2A3P, BTRC, BUD13, BYSL, BZW1, C10orf120, C11orf24, C11orf52, C11orf68, C11orf86, C12orf42, C12orf56,
C12orf57, C12orf71, C14orf119, C14orf132, C15orf40, C15orf61, C16orf86, C16orf95, C17orf75, C18orf54, C19orf12, C19orf25, C19orf73, C1GALT1, C1orf115, C1orf122, C1orf141, C1orf174, C1orf220, C1orf35, C1orf50, C1orf52, C1orf56, C1QBP, C1QC,
C1QL1, C1QL2, C1QL3, C1QL4, C1QTNF1, C1QTNF8, C1R, C1RL, C1RL-AS1, C1S, C20orf141, C20orf203, C20orf96, C21orf58, C22orf31, C2CD3, C2CD4A, C2CD5, C2orf66, C2orf72, C3orf18, C3orf36, C3orf49, C3orf80, C4orf46,
C5AR1, C5orf22, C5orf34, C6orf120, C6orf141, C6orf89, C7orf57, C8G, C8orf33, C8orf82, C9orf163, C9orf40, C9orf50, CA11, CA13, CA14, CA2, CAAP1, CAB39, CAB39L, CABLES2, CABP1, CABP2, CACFD1, CACHD1,
CACNA1B, CACNA1C, CACNA1G, CACNA1H, CACNA1S, CACNA2D2, CACNB3, CACNG7, CACYBP, CAD, CADM1, CADPS, CADPS2, CAGE1, CALB2, CALCB, CALHM5, CALM2, CAMK1D, CAMK2D, CAMKK2, CAMLG, CAMSAP3, CAMTA1, CAMTA2,
CAND1, CAPN1, CAPN11, CAPN5, CAPN7, CAPRIN1, CAPRIN2, CAPZA2, CARD9, CARHSP1, CARINH, CARM1, CARMIL1, CARMIL2, CARNMT1, CARS1, CASC2, CASD1, CASK, CASKIN1, CASKIN2, CASP10, CASP3, CASP6, CASP7,
CASP8, CASTOR1, CASTOR3P, CATIP, CATSPER4, CATSPERD, CATSPERG, CATSPERZ, CAV1, CAVIN2, CBFB, CBL, CBLC, CBLL1, CBLN2, CBR4, CBX2, CBX4, CBX6, CBX8, CC2D2B, CCAR2, CCBE1, CCDC102A, CCDC106,
CCDC107, CCDC110, CCDC117, CCDC124, CCDC127, CCDC137, CCDC142, CCDC144A, CCDC144BP, CCDC144CP, CCDC148, CCDC149, CCDC150, CCDC154, CCDC163, CCDC171, CCDC175, CCDC178, CCDC184, CCDC28B, CCDC38, CCDC40, CCDC42, CCDC43, CCDC47,
CCDC59, CCDC6, CCDC63, CCDC66, CCDC69, CCDC7, CCDC71L, CCDC73, CCDC80, CCDC83, CCDC85A, CCDC85B, CCDC87, CCDC88A, CCDC88B, CCDC88C, CCDC90B, CCDC92, CCDC97, CCDC9B, CCER1, CCL1, CCL13, CCL16, CCL20,
CCL23, CCL27, CCM2, CCN1, CCN2, CCN3, CCNA2, CCNB2, CCND1, CCNDBP1, CCNE2, CCNF, CCNI2, CCNJ, CCNL2, CCNP, CCNT1, CCNT2, CCNYL1, CCP110, CCPG1, CCR1, CCR10, CCR5, CCS,
CCSER2, CCT3, CCT7, CCZ1, CCZ1B, CD14, CD160, CD164, CD1B, CD209, CD22, CD24, CD274, CD276, CD2AP, CD300LB, CD300LG, CD38, CD55, CD58, CD6, CD63, CD7, CD74, CD79A,
CD80, CD81, CD82, CD8A, CD99P1, CDADC1, CDAN1, CDC14A, CDC14B, CDC20, CDC20B, CDC25B, CDC26, CDC34, CDC37, CDC37L1, CDC40, CDC42BPG, CDC42EP1, CDC42EP2, CDC42EP4, CDC42SE1, CDC42SE2, CDC7, CDC73,
CDCA4, CDCA8, CDH1, CDH15, CDH2, CDH22, CDH23, CDH24, CDHR2, CDIPT, CDK10, CDK13, CDK14, CDK17, CDK2AP1, CDK3, CDK5, CDK5R2, CDK5RAP1, CDK5RAP3, CDK8, CDK9, CDKL4, CDKN2A, CDKN2A-AS1,
CDKN2AIP, CDKN2B, CDKN2B-AS1, CDKN2C, CDKN2D, CDKN3, CDON, CDPF1, CDR2L, CDRT15P3, CDRT7, CDS2, CDV3, CDX1, CDX2, CDYL2, CEACAM1, CEACAM3, CEACAM5, CEACAM6, CEACAM8, CEBPA, CEBPB, CEBPD, CEBPE,
CEBPG, CELF1, CELF3, CELF5, CELP, CELSR1, CELSR3, CEMIP, CEMIP2, CENATAC, CEND1, CENPB, CENPBD1P, CENPL, CENPN, CENPO, CENPS, CENPS-CORT, CENPV, CEP104, CEP120, CEP126, CEP135, CEP162, CEP43,
CEP57, CEP57L1, CEP70, CEP85, CEP95, CERCAM, CERK, CERKL, CERS1, CES3, CETN3, CETN4P, CFAP126, CFAP157, CFAP184, CFAP20, CFAP210, CFAP251, CFAP276, CFAP299, CFAP410, CFAP46, CFAP52, CFAP58, CFAP68,
CFAP69, CFAP77, CFAP90, CFAP95, CFAP97D1, CFD, CFDP1, CFL1, CFLAR-AS1, CFP, CGB1, CGB2, CGB7, CGNL1, CGRRF1, CHAC1, CHAC2, CHCHD10, CHCHD5, CHCHD6, CHCT1, CHD1L, CHD2, CHD5, CHD6,
CHD7, CHD9, CHDH, CHEK1, CHEK2, CHGB, CHLSN, CHMP4C, CHMP5, CHMP6, CHN1, CHN2, CHP1, CHPF, CHPT1, CHRAC1, CHRM1, CHRM4, CHRNA1, CHRNA3, CHRNA7, CHRNB1, CHRND, CHRNE, CHST11,
CHST12, CHST13, CHST14, CHST15, CHST2, CHST7, CHSY1, CHSY3, CHUK, CIAO1, CIAO2A, CIAO3, CIART, CIB1, CIB2, CIC, CILK1, CILP, CIMAP3, CIMIP2A, CIMIP2C, CIMIP5, CIMIP6, CIROZ, CISD3,
CISH, CITED2, CITED4, CIZ1, CKB, CKLF, CKLF-CMTM1, CKS1B, CLASP2, CLCF1, CLCN2, CLCN3, CLCNKB, CLDN1, CLDN2, CLDN23, CLDN4, CLDN5, CLDN6, CLDN9, CLEC11A, CLEC12B, CLGN, CLIC3, CLIC4,
CLIP1, CLMB, CLN3, CLN6, CLOCK, CLPB, CLSTN2, CLTA, CLTB, CLU, CLUL1, CLYBL, CMC2, CMIP, CMKLR1, CMPK1, CMPK2, CMTM3, CMTM4, CMTM5, CMTM8, CNEP1R1, CNIH1, CNKSR1, CNKSR3,
CNMD, CNN3, CNNM2, CNNM3, CNNM4, CNOT10, CNOT11, CNOT4, CNOT6L, CNOT7, CNPPD1, CNPY1, CNPY2, CNR1, CNTFR, CNTN4, CNTN5, CNTNAP1, CNTNAP4, CNTROB, COA6, COBLL1, COCH, COG1, COG2,
COG3, COG8, COIL, COL12A1, COL13A1, COL14A1, COL16A1, COL18A1, COL19A1, COL1A1, COL1A2, COL20A1, COL21A1, COL22A1, COL23A1, COL26A1, COL27A1, COL6A2, COL6A4P1, COL8A2, COL9A2, COLCA1, COMMD2, COMMD7, COMTD1,
COPE, COPRS, COPS5, COPS7A, COPS7B, COPS8, COPZ1, COPZ2, COQ10A, COQ10B, COQ2, COQ6, CORIN, CORO1C, CORO2A, CORO2B, CORO7, CORO7-PAM16, COX11, COX14, COX15, COX6A1, COX7A2L, COX7B, COX8C,
COXFA4L2, COXFA4L3, CPA1, CPE, CPEB3, CPED1, CPLANE1, CPLANE2, CPLX2, CPN2, CPNE2, CPNE4, CPNE5, CPNE8, CPS1-IT1, CPSF1, CPSF4L, CPSF7, CPXM1, CPZ, CR2, CRABP2, CRACDL, CRAT, CRB2,
CRBN, CRCP, CREB1, CREB3, CREB3L2, CREB3L4, CREB5, CREBBP, CREBZF, CREG2, CRELD1, CREM, CRH, CRIM1, CRIP1, CRIP3, CRIPT, CRISPLD1, CRK, CRKL, CRLF1, CRLF3, CRLS1, CRMA, CRPPA,
CRTC1, CRTC2, CRTC3, CRY1, CRYAA, CRYBA2, CRYBB2P1, CRYBG1, CRYGB, CRYM, CRYZ, CSDE1, CSF3, CSHL1, CSK, CSMD3, CSNK1A1, CSNK1G1, CSNK1G2, CSNK2A2, CSPP1, CSRNP1, CSRNP2, CSRP1, CSRP2,
CST9, CT45A1, CT45A6, CT62, CTBP2, CTCF, CTCFL, CTDNEP1, CTDP1, CTDSP1, CTDSP2, CTDSPL2, CTHRC1, CTIF, CTNNA1, CTNNA2, CTNNA3, CTNND2, CTR9, CTRL, CTSA, CTSL, CTSO, CTTNBP2NL, CTXN1,
CUEDC2, CUL5, CUTA, CUTC, CUX1, CUX2, CWF19L2, CX3CL1, CX3CR1, CXADR, CXCL11, CXCL12, CXCL2, CXCR3, CXorf58, CXorf66, CXXC1, CXXC5, CYB561, CYB561D1, CYB5A, CYB5D1, CYB5R1, CYBC1, CYC1,
CYFIP2, CYLD, CYP11A1, CYP1B1, CYP20A1, CYP26A1, CYP27B1, CYP2D6, CYP3A4, CYP3A7, CYP46A1, CYP4F12, CYP4V2, CYP51A1, CYP7B1, CYREN, CYRIB, CYS1, CYSTM1, D2HGDH, DAAM1, DAAM2, DAB1, DAB2, DACT1,
DACT3, DAD1, DAGLA, DALRD3, DAPK1, DAPK2, DAPK3, DARS2, DAZAP1, DBIL5P, DBNDD1, DBP, DCAF12, DCAF15, DCAF17, DCAF5, DCBLD1, DCC, DCHS1, DCLK3, DCLRE1B, DCTD, DCTN1, DCTN6, DCTPP1,
DCUN1D2, DCUN1D4, DCXR, DDAH1, DDAH2, DDB2, DDHD2, DDIT3, DDIT4, DDOST, DDX10, DDX11L10, DDX11L2, DDX18, DDX20, DDX21, DDX23, DDX42, DDX46, DDX47, DDX49, DDX5, DDX52, DDX55, DDX6,
DDX60, DEAF1, DECR1, DECR2, DEDD, DEF6, DEF8, DEFB1, DEFB121, DEFB123, DEFB132, DEK, DENND1B, DENND1C, DENND3, DENND4B, DENND6B, DENR, DEPDC1B, DEPP1, DEPTOR, DESI2, DET1, DFFB, DGAT1,
DGAT2, DGCR5, DGCR6, DGKA, DGKD, DGKE, DGKH, DHDH, DHFR, DHODH, DHPS, DHRS11, DHRS13, DHRS2, DHRS4, DHRS4-AS1, DHRS4L1, DHRS7, DHRSX, DHTKD1, DHX34, DHX35, DHX8, DIAPH1, DIAPH2,
DIO3, DIP2A, DIP2B, DIPK1A, DIPK2A, DIRC3, DISP2, DISP3, DKK1, DKK2, DKKL1, DLAT, DLEC1, DLG4, DLG5, DLGAP1, DLK2, DLL3, DLL4, DLX2, DLX3, DLX4, DLX6, DMAC2, DMAC2L,
DMAP1, DMC1, DMKN, DMRT1, DMRT3, DMRTA1, DMTN, DNAAF1, DNAAF2, DNAAF3, DNAAF9, DNAH10, DNAH7, DNAJB1, DNAJB2, DNAJB8-AS1, DNAJC11, DNAJC22, DNAJC6, DNAJC7, DNASE1, DNER, DNLZ, DNM1, DNM2,
DNMBP, DNMT3A, DNMT3B, DNPEP, DNPH1, DNTTIP1, DOC2GP, DOCK3, DOCK5, DOCK6, DOCK8, DOCK8-AS1, DOK2, DOP1A, DPAGT1, DPEP3, DPF3, DPH1, DPH7, DPP3, DPP4, DPP8, DPP9, DPY19L1, DPYSL3,
DPYSL5, DRAM1, DRAP1, DRAXIN, DRC12, DRC2, DRC8, DRD3, DRG2, DROSHA, DSC2, DSE, DSEL, DSG2, DSN1, DSTN, DTD1, DTD2, DTL, DTNA, DTWD1, DTWD2, DTX2, DTX4, DUSP1,
DUSP10, DUSP11, DUSP12, DUSP13B, DUSP14, DUSP16, DUSP18, DUSP2, DUSP23, DUSP28, DUSP3, DUSP4, DUSP5, DUSP7, DUSP9, DVL1, DYM, DYNC1LI2, DYNC2H1, DYNLL1, DYNLL2, DYNLT2, DYNLT2B, DYRK3, DYSF,
DZIP1L, E2F1, E2F2, E2F3, E2F5, E4F1, EARS2, EBF2, EBF4, ECD, ECE2, ECHDC2, ECI1, ECSIT, EDAR, EDEM2, EDN1, EDN2, EEA1, EEF1A2, EEF1AKMT2, EEF1D, EEF2, EEF2K, EEF2KMT,
EEIG1, EEIG2, EEPD1, EFCAB11, EFCAB13, EFEMP2, EFHD1, EFNA2, EFNA4, EFNB1, EFNB2, EFR3B, EGFEM1P, EGFLAM, EGLN2, EGR1, EGR2, EGR3, EGR4, EHBP1L1, EHD1, EHD2, EHD3, EHD4, EI24,
EID2, EID2B, EIF1, EIF1B, EIF2B2, EIF2B4, EIF2B5, EIF2D, EIF2S1, EIF2S3, EIF3F, EIF3G, EIF3I, EIF3J, EIF4E, EIF4E1B, EIF4E2, EIF4EBP1, EIF4EBP3, EIF5B, ELAPOR1, ELAPOR2, ELAVL3, ELF3, ELF5,
ELFN1, ELFN2, ELK4, ELL, ELL2, ELL3, ELMO1, ELMO3, ELMOD2, ELN, ELOA2, ELOF1, ELOVL1, ELOVL2, ELOVL4, ELOVL7, ELP1, ELP5, ELP6, EMC4, EMC9, EME2, EMID1, EMILIN3, EML1,
EML3, EML5, EMP2, ENAH, ENC1, ENDOG, ENDOV, ENKD1, ENOPH1, ENOSF1, ENOX1, ENPP1, ENTPD6, ENTREP2, EOGT, EOLA2, EOMES, EP400, EPAS1, EPB41L2, EPB41L4A, EPB41L4A-AS1, EPB41L4B, EPB41L5, EPC1,
EPC2, EPCAM, EPCIP-AS1, EPDR1, EPGN, EPHA1, EPHA10, EPHA2, EPHA4, EPHA6, EPHB1, EPHB2, EPHB3, EPHB4, EPHB6, EPHX1, EPHX3, EPHX4, EPN2, EPN3, EPO, EPOP, EPOR, EPPIN, EPPIN-WFDC6,
EPRS1, EPS8L2, EPX, ERBB2, ERBB3, ERBB4, ERBIN, ERC1, ERC2, ERCC4, ERCC5, ERF, ERGIC1, ERI2, ERLIN2, ERMAP, ERMARD, ERMN, ERMP1, ERP27, ERP29, ESAM, ESCO1, ESPL1, ESPN,
ESPNL, ESR1, ESR2, ESRP1, ESRP2, ESRRA, ESS2, ESYT1, ESYT2, ETFDH, ETNPPL, ETV1, ETV2, EVA1C, EVC, EVC2, EVI5L, EVPL, EVPLL, EXD1, EXD3, EXO1, EXOC3, EXOC3-AS1, EXOC3L4,
EXOC8, EXOG, EXOSC1, EXOSC3, EXOSC4, EXOSC6, EXOSC8, EXT2, EXTL3, EYA1, EYA3, EZH1, F10, F11R, F13B, F2R, F2RL1, F5, FA2H, FAABTP, FAAP100, FABP1, FABP3, FABP5, FADS1,
FADS2, FAF1, FAF2, FAHD1, FAHD2A, FAHD2B, FAIM2, FAM111A, FAM120A, FAM120AOS, FAM124A, FAM131C, FAM133B, FAM149B1, FAM151B, FAM156A, FAM161A, FAM161B, FAM162A, FAM167A, FAM167B, FAM169A, FAM171A1, FAM171A2, FAM174B,
FAM177B, FAM184A, FAM187B, FAM193B, FAM194C, FAM199X, FAM201A, FAM204A, FAM20A, FAM215A, FAM216A, FAM217B, FAM220A, FAM222A, FAM222B, FAM225A, FAM225B, FAM227B, FAM229B, FAM234A, FAM241A, FAM241B, FAM32A, FAM3C, FAM43A,
FAM47E-STBD1, FAM50B, FAM53B, FAM66B, FAM66C, FAM66D, FAM76A, FAM76B, FAM78A, FAM78B, FAM86C2P, FAM89B, FAM8A1, FAN1, FANCC, FANCF, FANCI, FANCL, FANCM, FARP1, FASN, FASTKD4, FASTKD5, FAT4, FAXC,
FBF1, FBH1, FBLN1, FBN3, FBRS, FBRSL1, FBXL13, FBXL19-AS1, FBXL21P, FBXL8, FBXL9P, FBXO11, FBXO16, FBXO17, FBXO2, FBXO31, FBXO32, FBXO33, FBXO34, FBXO38, FBXO4, FBXO42, FBXO43, FBXO44, FBXO46,
FBXO6, FBXO7, FBXW5, FBXW9, FCHO2, FCHSD2, FCN3, FCSK, FDPS, FDX1, FDXACB1, FEM1A, FEM1B, FER, FERMT1, FERMT2, FERMT3, FES, FFAR1, FFAR3, FGD6, FGF1, FGF18, FGF7, FGF8,
FGF9, FGFBP2, FGFBP3, FGFR1, FGFR2, FGFR4, FHIP2A, FHIP2B, FHIT, FHOD1, FHOD3, FIBCD1, FIBP, FIG4, FIGLA, FIGN, FIMP1, FIS1, FITM2, FJX1, FKBP10, FKBP11, FKBP1A, FKBP1A-SDCBP2, FKBP3,
FKBP4, FKBP7, FKBP8, FLAD1, FLI1, FLJ13224, FLJ25758, FLJ33534, FLJ36777, FLJ42351, FLJ42627, FLJ44511, FLJ45513, FLNA, FLNB, FLOT2, FLRT2, FLRT3, FLT3LG, FLT4, FLVCR2, FMC1, FMNL3, FMO4, FMO5,
FMOD, FNBP1L, FNDC1, FNDC3A, FNDC5, FNDC8, FNTB, FOLR3, FOS, FOSB, FOSL1, FOSL2, FOXA1, FOXA2, FOXA3, FOXC1, FOXD1, FOXD2, FOXH1, FOXJ3, FOXK1, FOXN2, FOXO1, FOXQ1, FOXS1,
FPGS, FRA10AC1, FRAS1, FRAT1, FRAT2, FREM2, FRG1, FRG1BP, FRK, FRMD3, FRMD4B, FRMD6-AS1, FRMPD1, FRS2, FRS3, FRY, FRYL, FSCB, FSCN2, FSD1L, FSIP2, FST, FSTL4, FTCDNL1, FTSJ1,
FTSJ3, FTX, FUBP1, FUCA1, FUCA2, FUNDC1, FUNDC2, FUOM, FUT2, FUT2BP, FUT8, FUT9, FXN, FXR1, FXR2, FXYD3, FXYD5, FXYD7, FYB2, FYN, FYTTD1, FZD4, FZD5, FZD8, FZD9,
G3BP1, G6PC3, GAA, GAB2, GAB4, GABARAP, GABBR2, GABPB2, GABRA1, GABRA5, GABRB1, GAD1, GADD45B, GADD45G, GAK, GALK1, GALNS, GALNT10, GALNT11, GALNT13, GALNT16, GALNT18, GALNT2, GALNT4, GALR2,
GALR3, GALT, GAMT, GAN, GAPVD1, GAREM1, GAREM2, GARIN1A, GAS1, GAS2L1, GASK1B, GATA2, GATA3, GATA4, GATA5, GATA6, GATAD1, GATAD2A, GATAD2B, GATB, GATD1, GATM, GBA1LP, GBA2, GBE1,
GBX1, GBX2, GCFC2, GCG, GCH1, GCHFR, GCLC, GCLM, GCNT3, GDAP1L1, GDAP2, GDE1, GDF1, GDF15, GDF5, GDF6, GDF7, GDF9, GDNF, GDPD1, GDPD2, GDPD3, GDPD5, GDPGP1, GEM,
GEMIN4, GEMIN6, GEMIN7, GET4, GFAP, GFER, GFI1, GFI1B, GFM1, GFM2, GFRA3, GGA1, GGA2, GGA3, GGACT, GGNBP1, GGT3P, GGT5, GGT6, GGT7, GGT8P, GGTA1P, GH1, GH2, GHITM,
GHR, GHRH, GHRLOS, GIGYF1, GIMAP5, GINM1, GINS4, GIPC3, GJA10, GJB2, GJC1, GJC3, GJD3, GK5, GKAP1, GLB1L3, GLCE, GLI1, GLIPR1L1, GLIPR1L2, GLIPR2, GLIS2, GLOD4, GLOD5, GLP2R,
GLRA1, GLRA2, GLRX2, GLTP, GLTPD2, GMFB, GMIP, GMPPA, GMPR, GMPS, GNA14, GNAI1, GNAS, GNAS-AS1, GNAT1, GNB1L, GNG11, GNPDA1, GNPDA2, GNPTAB, GOLIM4, GOLT1A, GON7, GOPC, GORASP1,
GORASP2, GOSR1, GOT2, GP1BB, GP2, GPAA1, GPAT4, GPATCH2, GPATCH4, GPBAR1, GPC6, GPCPD1, GPER1, GPHA2, GPKOW, GPN3, GPR108, GPR132, GPR137C, GPR142, GPR150, GPR156, GPR157, GPR160, GPR17,
GPR3, GPR35, GPR37L1, GPR50, GPR55, GPR62, GPR68, GPRC5A, GPRC5B, GPRIN1, GPS2, GPSM2, GPX4, GPX8, GRAMD1A, GRAMD1C, GRB14, GRB2, GREB1, GREB1L, GRHL1, GRIA4, GRID1, GRIK2, GRIK3,
GRIK4, GRIN2A, GRIN2C, GRIN2D, GRIN3A, GRIN3B, GRK2, GRK4, GRK5, GRM8, GRN, GRPR, GRWD1, GSDMB, GSE1, GSG1L, GSPT1, GSR, GSS, GSTA2, GSTA4, GSTT1, GSTZ1, GTF2E2, GTF2H2C,
GTF2H2C_2, GTF2I, GTF3A, GTPBP10, GTPBP3, GTPBP4, GTSE1, GTSE1-DT, GUCY1A2, GUCY2EP, GUK1, GULP1, GUSBP1, GUSBP2, GUSBP4, GUSBP5, GXYLT1, GXYLT2, GYG1, GYG2P1, GYS1, GZF1, H1-10, H1-10-AS1, H2AC20,
H2AC21, H2AC25, H2AC8, H2AX, H2AZ1, H2AZ2, H2BC10, H2BC21, H2BC26, H2BC8, H2BC9, H3-3A, H3-3B, H3C7, H3C8, H3P6, H4C16, H4C2, H4C3, H4C4, H4C5, H6PD, HACD1, HACD2, HACD3

Gene list: CTCF_HepG2_hg19_2
